Disease: autosomal dominant intellectual developmental disorder 6
Species: Homo sapiens
Database: Alliance of Genome Resources disease annotations
Description: An autosomal dominant intellectual developmental disorder that has material basis in an autosomal dominant mutation of the GRIN2B gene on chromosome 12p13.1.
Identifier: DOID:0070036
Synonyms: autosomal dominant intellectual developmental disorder 6, with or without seizures; autosomal dominant mental retardation 6; autosomal dominant mental retardation 6, with or without seizures; autosomal dominant non-syndromic intellectual disability 6; INTELLECTUAL DISABILITY, AUTOSOMAL DOMINANT 6; MRD6
Parent terms: is a autosomal dominant intellectual developmental disorder; is a visual epilepsy
Evidence codes: IAGP association of genotype and phenotype

Associated genes (1):
- GRIN2B (glutamate ionotropic receptor NMDA type subunit 2B): implicated, IAGP
